DNA ligase III-XRCC1 complex
Rattus norvegicus, Gene Ontology annotations

A protein complex that contains DNA ligase III and XRCC1, and is involved in base excision repair.

Identifier: GO:0070421
Parent terms: is a nuclear protein-containing complex; is a catalytic complex
Aspect: cellular component
Evidence codes: ISO sequence orthology

Genes annotated directly (1):
- Lig3 (DNA ligase 3): part of, ISO
